RHBDF1 (Homo sapiens): relations recorded in curated interaction databases

RHBDF1 interacts with ATF2 (BIND) [PMID 15546613]; E2F4 (BIND) [PMID 11799067, 15525513, 15782160]; ESR1 (BIND/IntAct/BioGRID) [PMID 15345050, 31527615]; ESR2 (BioGRID) [PMID 29509190]; GBA1 (BioGRID) [PMID 34644545]; H3-4 (BIND) [PMID 16025112]; HIF1A (BioGRID) [PMID 24648344]; JUN (BIND) [PMID 15546613]; LHX3 (IntAct/BioGRID) [PMID 32296183]; MAPK14 (IntAct/BioGRID) [PMID 26186194, 28514442, 33961781]; NRAS (BioGRID) [PMID 30639242]; PAK4 (IntAct) [PMID 29100370]; POLR2A (BIND) [PMID 15899964]; PSMG1 (BioGRID) [PMID 26109405]; RACK1 (BioGRID) [PMID 24648344]; RBL2 (BIND) [PMID 15525513]; SHMT2 (BioGRID) [PMID 22658674]; SP1 (BIND) [PMID 3040262]; TAF1 (BIND) [PMID 15899964, 15988478]; TFAP2A (BIND) [PMID 3040262]; TGFA (IntAct/HPRD) [PMID 15965977, 21439629]; TOP3B (BioGRID) [PMID 35748872]; YBX1 (BIND) [PMID 15750632]; ZEB1 (BIND) [PMID 15674322].